nephron tubule morphogenesis (GO:0072078)
Danio rerio, FishEnrichr library GO Biological Process GeneRIF

Set type: genes linked to the term through PubMed papers that mention both

Genes (16):
irx1b wnt8a etv5a sim1a prkci notch1a wwtr1 upk3b mnx2b wt1a prkcz etv4 osr1 epcam vhl mecom
